Organism: Homo sapiens
Source: ChEA3, GTEx co-expression library
Content: the 300 genes whose expression follows the factor's most closely across GTEx samples

Co-expressed genes (299):
LMNB1, TRIM34, BORA, ZCCHC7, GTF2H2C, MIS18BP1, SCLT1, APOBEC3B, MTFR2, LPXN, ALG10, CD48, ARID3A, UBL7-DT, IRAG2, ZNF490, UBE2J1, SGO1, FBXO5, TASL, BCL2L12, BATF, PRIM1, TMPO, BTK,
GINS4, HMGB2, PLCG2, RUMY2, ZNF557, CXorf38, TIFA, RUMY4, PRR11, NCAPD2, PTPN22, NUSAP1, APOBEC3F, MCM2, PIK3CD-AS2, LSM6, KLLN, FANCB, LAT2, DDIAS, TOPBP1, MOB3A, ZNF724, ZNF669, TNFRSF8,
TTC9C, ITGA4, ZNF701, MOB1A, BTLA, RFC5, CENPK, ZNF695, C4orf46, ESCO2, ZNF267, NIN, TYMS, HAUS8, ZNF90, ATAD5, EXO1, FAAP24, TLR7, PIF1, RINL, ZNF66, NMI, SKA1, RAD51AP1,
CENPM, SERPINE3, TLR10, MAD2L1, RMI1, PCLAF, BRCA1, STK4, SCIMP, FAM111B, MKI67, NIPA2, WDHD1, SLX4IP, ERCC6L, P2RY10, APOBEC3G, XRCC2, SRBD1, CENPA, P2RY8, ORC1, WDR76, RRM2, PTPN6,
TMPPE, TMEM131L, EED, SNX11, SPC25, EXOSC3, NCAPG, IL21R, RFC3, BRCA2, MCM5, PGK1, TCL1A, NEIL3, APAF1, MASTL, NDC80, TLR6, ZNF878, MND1, UBE2C, CSTF3-DT, KIF14, PIGB, NME6,
POLD3, ZNF813, BCDIN3D, MYBL2, E2F7, KIFC1, GPR132, LINC01547, SNHG3, VHL, DLGAP5, LINC01215, CHEK1, PCNA, TNPO3, AURKB, POLA2, TMEM69, EML2-AS1, PSMB9, ISY1, RUMY1, NUP37, RPA3, SLAMF7,
MCM10, PGBD4, RAC2, CLEC17A, IRF5, STAP1, SPN, SP110, DOCK2, IRF4, SLAMF1, KIF11, RFC4, PIK3CD, MGAT2, CDK1, DOK1, APOBEC3C, HJURP, LYN, HAUS1, WDFY4, POLQ, EXO5, HELB,
GTF2H2, CCNA2, IKZF3, CENPI, DCLRE1C, CIP2A, ALG10B, CLEC2D, LY75, CCR7, RNASEH2A, MSL3, VRK2, CENPE, CD70, SPC24, DLEU2, HMMR, BAX, TNFRSF13B, USP10, EIF2AK2, EME1, GINS2, HELLS,
DTL, CDT1, VRK1, OAS2, NSUN3, POLD1, RAD54B, SASS6, PFKFB4, LINC00426, IRF2, SH3KBP1, DEPDC1B, CD53, CAPZA1, SHCBP1, POLE2, BFSP2, CLECL1, ZNF852, TNF, SASH3, STIL, MEF2B, MX2,
MRE11, RAB8A, ZFP69B, SNORD17, STAT1, PUS10, ZNF230, GTSE1, SAAL1, ELOA-AS1, ASF1B, ACTR2, MICB, POLR1H, GEMIN7-AS1, EAF2, RFC2, SLAMF6, POU2AF1, CENPH, SCARNA9, BACC1, MYO1G, LINC01572, ACTR3,
PAX5, NUP50, APOBEC3H, RAD18, WRAP53, CARD8-AS1, SLFN12, ARHGAP11A, NPAT, GRB2, NFKBIE, FADD, NCAPG2, LINC00528, METTL4, ZSWIM3, ARPC5, GNL3L, LINC01694, SLC7A6OS, SUZ12, KIF20B, AIM2, PGAM4, ZNF257,
CGAS, ASB7, CDC6, CRLF3, PNOC, MITD1, PPIH, CLSPN, MELK, RILPL2, CD226, BUB1, KIF18B, PLEK, TRIM21, CKAP2L, HASPIN, ASPM, ZNF619, NCF1C, SIT1, SMC2, RPL22L1, PIK3CD-AS1

Transcription factor: ZNF93 (zinc finger protein 93)
